diapedesis
Macaca mulatta, Gene Ontology annotations

The passage of a leukocyte between the tight junctions of endothelial cells lining blood vessels, typically the fourth and final step of cellular extravasation.

Identifier: GO:0050904
Parent terms: is a leukocyte migration; part of cellular extravasation
Aspect: biological process
Evidence codes: IEA electronic annotation

Genes annotated directly (2):
- PECAM1 (platelet and endothelial cell adhesion molecule 1): involved in, IEA
- FER (FER tyrosine kinase): involved in, IEA
